Transcription factor: MAX (MYC associated transcriptional regulator X) (part 2 of 5)
Species: Homo sapiens
Database: TFLink, small- and large-scale evidence

Targets, continued:
ZNF425, CBX8, BPIFB2, MPST, RAB32, CTSV, SLC14A1, CYP4F3, RPS15A, RFPL3, SEC23B, ANAPC1, MIGA2, B3GNT7, PCDHAC1, OGDH, FAM47E, FAM185A, SLC25A17, BLOC1S2, SEC16B, ZNF704, FARS2, NAP1L1, MYC,
SRY, TMEM156, IRX2-DT, AMN, SCGB2B2, TOMM22, KIAA1755, EIF3F, PRSS48, RIN3, RNF170, ZNF615, INTS6L, NUP210, CRACDL, PLAC8, CLTB, SERPIND1, SHF, PPP1R36, MARVELD3, SMIM24, TMEM61, CACNG1, RBM11,
ZSCAN20, PIGB, FRMD7, RABGAP1, SMG1, ZDHHC4, MCCC1, UBTD1, DMAP1, AGMO, MAN1C1, PPP1R15B, MYO18A, CCSAP, PIP4K2B, NUCB2, INSYN2B, STK26, HSPA1A, ARHGEF39, IRGM, TAF6L, IPCEF1, IGFBP2, DNAH10,
TBPL1, AGBL5, ANKRD10, PAK5, TRAJ56, IGFBPL1, WIPI2, MCM6, IREB2, ARHGAP1, SMC3, TCTN3, ADIG, DNAJC11, ISG20L2, VCF1, CBR4, SLC25A37, IL36RN, CSNK1E, MEGF10, LEMD1, GNG10, ZNF559, OPRM1,
SPRING, DRC7, GMFG, TBC1D19, PSME4, NR6A1, PCNX1, ZNF682, SYT6, ZNF491, ZNF781, BSDC1, CYC1, RAB17, DGKE, PLA1A, AP2M1, MRPL35, MIER1, USP27X, FAM221B, ARL6IP4, SCGB1D1, ZNFX1, FKBP11,
TTYH1, ARRDC5, GPR161, ARMC8, GPR15LG, UBE2R2, GSDME, CSAG1, ITGA8, MESP2, SUGP1, TRAJ32, KIAA1958, IFTAP, OPA1, ANGPT1, ASB7, MT2A, SCAMP5, POLR2A, TRBJ1-4, TMEM179B, IRX5, OOSP4B, PRMT2IP,
SPG7, FATE1, SALL2, ZSCAN16, ARHGEF19, SSR3, CHST1, RBM33, PFKP, TNFSF14, C2, BICRA, ZNF844, TBC1D7, RTF1, LHX6, DCAF4L2, YY1, NAXE, RANBP3L, RNF123, CT83, MUC22, TIFA, DLK2,
CCDC92, SGCE, MAP2K4, TUT7, APOBEC4, SLC22A12, NR2F6, ZNF57, ACTN2, TEX2, UBE2G2, AKAIN1, ZC3H18, RPAP2, PITX3, MRPL33, LMAN1, CDC45, DUSP29, LRPPRC, NR1H2, TSPAN31, SH3BGRL3, DMTF1, BCO1,
RAD21L1, SLC25A39, IGFN1, CRLF1, ECT2, CHIC2, ARHGAP6, TRIM2, MAT1A, TRIM63, MRPL18, CKAP2L, CAMTA2, MCM7, CFAP44, DKC1, DENND10, NHSL1, BTC, ZBTB26, ACBD5, RASGRF2, COL4A3, ATP5PO, TOP3A,
PDE12, CDKL3, TAFAZZIN, CITED4, PCMTD2, ASTN1, PIK3CB, KIF18A, ID3, FXYD7, LRSAM1, VWC2L, KCNIP4, NUDT14, MEIKIN, TEX44, IFIT5, SLIT2, ADAMTSL4, WNT8A, ZNF786, PECAM1, POU3F4, SERPINB2, FAF2,
FAM174B, TRIM28, TMEM37, SCLT1, ASB8, ZNF22, DYNLL1, HDAC10, CEP250, ZNF711, CYSLTR1, MB, GPLD1, PRAC2, WNT4, ADCY9, TINAGL1, GTPBP2, SPTLC1, SART3, IL13, SSH2, LRRC14, PSG6, ZNF420,
UBA3, AARS1, NPIPB8, HLA-DRA, DAPK3, LMO4, ZNF432, P2RY12, HOXD13, SLC22A1, AIG1, GNAZ, TSTD3P, TCOF1, TUBB2B, ICMT, PDIA5, IL20RA, RTP1, ITPKA, PTGR2, SDC4, GUCA2A, SPEF1, TMEM178B,
CANT1, PARD6G, TBL3, DEPDC4, NECTIN2, SH3YL1, CCNO, PIP4K2A, ZNF581, PXDN, CCDC15, KLHL38, C19orf53, ANGPTL1, GABRG1, ACOT8, TFPI2, RHOBTB3, CRYZ, PRSS33, IER3IP1, ARL4C, EI24, SAXO2, GPR174,
TRIP4, LRRC40, SSH3, RPL15, YJU2B, WDHD1, MSANTD1, LDHAL6A, ERCC1, STX18, PDCD6IP, TMEM238L, CHRAC1, CLCN2, ANKLE1, DYNC2LI1, GLUD2, ZNF599, LAPTM4A, PCSK4, TMEM121B, NSD2, NUP160, RRAGC, EBF4,
KHDC1, AURKAIP1, SLIRP, OSGEPL1, SLC10A3, ZNF639, CACNA2D4, TTC7B, ULK1, PPP4R1, MYORG, LRRC75B, DPEP1, FAM218A, TEX264, HUS1B, ARL3, TMEM60, NTPCR, DPEP2, SYCP2, CCT6A, ARID1A, IFITM1, MYOZ3,
TMEM255A, BBOX1, MMD2, YPEL1, S1PR2, CDC42EP5, UBAC2, ZNF770, AGBL2, ATP6V0A1, AMZ2, DBH, GPR119, ANG, CCDC184, LRWD1, STIMATE, PLEKHB2, CLEC4C, FOSL2, SOX1, TRANK1, MARVELD1, BATF3, ALG13,
BTBD2, ETF1, CC2D1A, PHOSPHO2, RENBP, MGA, PTPN1, TMEM141, PPARGC1A, ARHGEF4, PDE1C, SCAMP3, ZNF614, ZFP92, SSNA1, TRAPPC6B, SPEM2, PTPN4, NUP98, ODAPH, SLC36A4, STK36, EYA4, ADAMTS4, SNX3,
KIAA2012, ST3GAL2, PHF21B, ZIC1, SMC5, RFX7, UQCRC2, COL9A3, FOXH1, SLC25A25, RGS7, JCAD, HDIP1, FBXO36, PLLP, ABHD17B, SRFBP1, MGAT5B, UBB, LRP8, CCDC124, LAMTOR1, THAP1, MAZ, XKR4,
HSPH1, ST3GAL6, TMEM54, RORC, DNAJB11, AZU1, LAT, SBF2, IGSF22, SGCB, COLGALT2, HYPK, TNFRSF9, CBFA2T3, STOX2, CAMKV, PJVK, CHURC1, DDA1, EXOSC9, RALGPS1, NBEA, VAMP3, LARGE1, RER1,
EPN3, TMEM150C, GAREM2, PPP1R1A, PDCL3, MAPKAP1, DPYSL2, VSTM2B, SBF1, PTPN12, MT1H, APOA4, RPS12, POLRMT, DNAAF4, HAP1, FIS1, IL31RA, PGAM1, LASP1NB, PTGFRN, ACAD9, CRLS1, ZNF76, FPGS,
PCSK2, B3GAT1, CLPB, LRRC34, CMTM4, RAPGEF5, RAB14, IBA57, SERPINA11, WRNIP1, SRP9, SOCS5, PKP1, TTLL4, KLF3, NCBP2L, CPSF2, PLEK2, RFX5, JAKMIP1, CFAP126, ADTRP, SSTR5, SLN, USP31,
PNMA3, GPIHBP1, CPQ, MRPL46, NANS, RARA, FIBIN, ZFP36L1, MMS22L, VTI1A, SAG, NDUFS7, NRG1, ACSL4, RAB11FIP2, MGAT4B, SLC7A14, COLEC12, F10, TSPYL6, ISL2, NUDT1, GNRHR, PRPF31, ZNF454,
MCEMP1, NDST4, CYP1A1, PCDH17, KRT38, CASP4, SRRM3, GNG11, CXCL13, SON, VSIG10, ACADS, NFIB, ZNF652, SAP30BP, C1QTNF7, IQCN, ANKRD16, TAF1, STX1B, LY6G6F, THAP3, UBR1, GCLC, ADAM12,
ZNF211, RAB7B, CHGB, VWC2, TIGD2, ARID3B, ZNF836, GDF5, MICU2, MPRIP, RTF2, AGT, SIK3, CD300LB, HLA-B, SELENOT, NDUFC1, GYPA, TIMM21, LRRC17, STARD10, MSLN, TSR1, NOC2L, HVCN1,
P2RY14, LPCAT3, SNCAIP, MAGEB2, TMEM191B, TRAPPC1, ZNF610, CYP3A43, IGLV9-49, PANK3, PLIN2, LCTL, PSMD10, BIRC3, HOXA5, LHFPL6, FTL, ANKRD22, SULT1A1, TMEM87B, IFIH1, HSF2, COL7A1, SHTN1, SIN3B,
OR2V1, ABL2, LUZP1, ASAP2, C1orf115, INTS7, NAA40, OLA1, FLT1, PPP2R5E, SELENOP, MFSD1, NRDE2, ANKRD7, MTRES1, PRG4, BCL6, CLEC3A, INO80D, SEL1L3, IL18R1, ARFGEF1, HS6ST2, AKR7A2, RFESD,
TAGLN3, MRI1, KIF19, ZNF384, SLC25A47, ZNF592, PRDM5, PDPN, RMND5B, ANKRD12, TRAJ11, KBTBD8, LPCAT2, PCDHGA2, SLC68A1, TMEM217, NSA2, MYBPC2, ELP6, RNF167, MRPL51, PDCD7, CTHRC1, CBS, CEP131,
FGF1, HASPIN, TBX22, ASPHD2, IGKV1D-8, S100A16, KDR, COX5A, STBD1, ARPC3, CYBB, ATP6V0E2, LAMP3, TMEM52B, PFN1, BRINP3, KHDRBS2, RFNG, SLFNL1, EGR4, GCFC2, TMEM70, ALCAM, ZNF713, TRAV14DV4,
GARIN1B, UBE4A, DHX35, DOCK8, TMTC1, CST3, VAPA, GPKOW, COX7A2L, ARSD, MDM4, PIGW, ASPH, POLR3E, IGHV1-3, COL24A1, STK38L, FAM199X, VGLL2, ZDHHC20, DAD1, GOLGA2, UBE2I, MAP3K4, LRRN4,
EIF2AK2, CARD14, ZNF350, TIGIT, MTCL2, ZNF7, FCGR1A, PTPN5, KLHL6, MRPL52, PDGFC, GIMAP8, PLEKHF1, NT5C3B, MCMDC2, IGFBP7, SOX5, TYW5, SEPHS2, PRKD2, PLCD4, SPDYA, SLC35G2, POLR3K, CFAP298-TCP10L,
EIF2B3, HABP4, PITPNB, GPR162, DCANP1, AIPL1, SMIM9, VAPB, CCL20, NECAB1, PRR12, ZNF260, BTBD10, CFAP97, CEBPZOS, NDNF, NAP1L5, DNAJA2, ZNF26, CRYGS, HCFC2, ADPRS, SNAP91, MB21D2, ALDOA,
LNX1, ZNF527, FLACC1, ZFP64, PABPN1L, RRAGA, MSRB3, BLOC1S1, MSMO1, PCDHA13, CSPG5, PRTN3, QTMAN, TOR3A, SLC46A1, FILIP1L, DNM2, SEC24C, PPAN, FLYWCH1, PRKCE, DRC11L, VSIG2, FGGY, GJC1,
PLPP1, NKX2-2, GLB1L, KGD4, EIF4E3, DPY30, FDXACB1, EIF2S2, WSB2, SRL, ANKRD55, C3orf86P, TRIM21, EXT2, HPGDS, BMP4, SPIRE1, LYRM2, STXBP4, SLC30A2, KRT3, TMEM243, IRF2BP1, ATP8B1, EWSR1,
TNRC6A, TASOR2, PRDM1, TBC1D2, CA8, MRPS5, NOS2, VPS16, PLCXD2, SNRPE, GMEB2, IDUA, CFAP20, RGS17, BRIP1, FAAP20, ARHGEF3, SNAPC1, NDUFS8, SNX33, APOBEC2, SYCE1, RPS2, CPEB2, IFI44,
ARL6IP5, NEGR1, FGD6, CACNA1S, UGGT2, KCTD20, SPAG6, SMPDL3A, TYSND1, LAMP1, NAT2, CYP2W1, SELENOK, VASH2, UHRF1, SLC67A1, IMP3, LOC100505841, FOSB, ADAD2, CCDC74B, TRDV3, CIROP, KCTD15, MEI1,
POLG2, NAT8, EHD1, INAVA, TCF7L1, KLHDC1, PBLD, GSC, CDC50A, OSER1, MYBBP1A, FOXL3, LRRC15, CHST7, LRRC4, ZAR1L, MYG1, HOXA10, ATAD3B, MFSD11, NUP50, SEMA6A, HSH2D, RBM19, POLR3A,
KLHL12, CXCL1, TMEM69, PITX1, NSUN4, PDS5A, LSP1, CACHD1, FOXP3, ARID5A, CABLES1, KCP, MPP4, PRRT2, HCN1, SLC35A1, PYGB, TRIM37, ILF2, MAP1LC3A, RPL21, LIAS, REPS1, ARL15, MED15,
H2BC18, MS4A4A, ZNF496, SVEP1, TMEM132B, TMEM38A, WBP2, PLCE1, PPME1, PLD2, ARL5B, MRPS34, RCBTB2, RRBP1, CD163, PPP5C, MIR9-1HG, PNPLA6, UQCC1, RPL7A, JMJD1C, ZG16B, SENP6, MYO6, CCNYL1,
TXNDC5, RNF39, MAPK8IP1, WWP1, LZTS2, ZNF75A, PXN, SLC25A48, CLSTN1, SMIM30, OR9A4, SRA1, NDUFB5, CTRC, TP53INP2, ST8SIA3, GIPC3, ZGPAT, PTPRN2, CAMK2B, MAP7D2, ERC2, DSN1, CAMK2D, TGIF1,
F8, GLMP, COX7C, FKSG51, AIF1, FKBP14, RLBP1, KLF9, LRIT3, MEGF9, GSC2, EIF4E, TYR, TFAP2C, GNPTAB, B3GAT2, CPN2, INTU, SLC5A11, PLAGL1, IFNLR1, PAWR, TFIP11, ALKAL2, RBBP7,
MMP11, PANO1, TMEM191C, LDB2, HNRNPH3, HNRNPA3, CD82, POLR1C, BRSK2, AMOTL2, MSANTD3, RNF25, ZNF426, RTP3, CDH18, SLC35F3, LRRC38, EVI5L, RC3H1, TBX2, C1orf74, RDH10, CLIC2, CFAP68, HCCS,
TXNRD2, CMTM2, XDH, CACNB3, NUP42, C2CD4C, FGFBP3, LMBR1L, ROGDI, ARNT, IGLV3-27, DNALI1, SLC51A, GPATCH8, TNK2, DSE, SEC61B, SLFN5, KDM5D, YAF2, DACT1, POU5F1, KLHL35, TENT2, KIF3A,
TMEM74B, PSMC3, IQCJ, MECP2, RFTN1, VXN, ADGRA2, LYVE1, KLF7, PRM3, EIF2B1, FRMD1, PNMA2, REEP4, COX6A2, CCDC112, MBIP, ASIC4, ANKRD13C, NHLRC3, LRRC2, MIEF2, DUSP1, KLK11, SAYSD1,
GBP1, C14orf93, RAPGEF2, ZNF471, CAPN11, PDE4C, ABHD18, COL8A2, MTRR, MTFMT, ENTR1, TXLNA, SLMAP, PDE9A, GRB10, NIFK, HERC6, MZT2B, SCN4A, VPS72, CYREN, CSNK1G2, DICER1, WNK3, CLVS2,
THUMPD3, SPTBN4, BRD10, DENND1B, CTBP1, MORN3, TRBJ2-4, C5orf52, CYP2C9, PCYT2, IRX4, SLC66A1LP, FBXO8, TMEM116, ZNF585A, FRA10AC1, NES, RHBDL3, HACD1, CEP97, POU2AF2, NSUN2, NRROS, CCDC102A, MDH1B,
CHM, CHMP2B, HPR, TSPAN1, DENND4C, C8orf34, ZNF548, MRM1, HROB, VTI1B, C4orf50, FXYD1, GALNT6, NAPRT, LOC102724159, MAPK8IP2, ARRDC2, GDF15, SLC32A1, ZBTB38, ITGA10, SYVN1, IL34, PWP1, ARB2A,
ZNF775, TBC1D25, RBM47, HIP1R, RAPSN, BLVRA, ZNF785, NLGN4X, ADORA3, FAM219A, IRX3, ACTR1A, KCNU1, PGBD5, ZNF33B, FBXO42, BMPER, NRM, DDIT4, ZNF398, RTL9, ACTRT3, ELOA, TCEAL7, CSF1,
PHOX2B, FBN2, C2CD5, GPATCH4, SMIM39, METTL23, CUL2, SSR4, TNRC6B, PLEK, MIA2, PAX1, PAQR9, VIL1, PPP6R1, POU6F2, ARMCX4, OCLN, FAM81B, FOSL1, PLTP, SNCB, HLA-DQA1, USP9X, OXTR,
KIF5B, KIAA1549, DPPA2, LHB, ROR2, SPATS1, SWT1, BOLA1, CD34, KIFC2, CRACR2B, UBLCP1, ALDH1A1, MDGA2, PRNP, ANAPC5, RET, ITPKC, RPL39L, BOLA2, GOLPH3L, MAPK10, ALDH1A3, ZNF618, DAPK2,
XKR7, DUSP2, C2orf80, MAGED2, GAGE10, CACNG4, CCDC25, CYP51A1, LGALSL, FASTK, HSPB2, DDX42, USP49, TCF12, XYLB, CEACAM1, MMP25, ECEL1, AQP5, NECTIN4, AGTRAP, C11orf65, BHLHA15, STEAP3, EBNA1BP2,
ZNF79, RRP7A, SLC38A5, IRF9, NLRP14, HMGN1, BRD3, TMEM229A, NOTCH4, COX4I2, RHPN2, SIDT1, HES3, ITGAM, CLEC18C, TSLIG2, RFC4, GRK5, FLRT1, C4BPB, SLC18A3, SLC2A6, HSPA2, PROKR2, ZBTB3,
RAB4B, DCAF10, RPS10-NUDT3, C19orf81, ZNF778, NPM3, EXOSC6, SMYD2, TNNI3K, ENPP3, TAL2, TUSC3, C1orf53, AKR1B15, G0S2, PTH2R, APOL2, VCPKMT, SOX9, TMSB4Y, GIMD1, ECSCR, CDK15, QRSL1, FFAR3,
SULT1E1, IRX1, ADAP2, ACADVL, ADAT2, SLC10A7, UBE2K, TRAJ6, POLG, TRAV41, RAB8B, KCNS2, PDCD2L, CHRNE, PLEKHG4B, NEUROD2, GNG4, NDUFS5, HARS2, DNLZ, CENPK, BBS5, LDAF1, LRCOL1, LDB3,
SACK1D, HAGH, ADAMTS13, C2CD2, CD163L1, CTNND2, CCNG1, ADAMTSL5, CCDC28B, MCF2L2, FBXO30, SLCO4A1, KRTAP12-1, MEST, ATP13A4, SLC5A10, BOLA3, SLITRK6, ZNF544, SLC25A16, MEDAG, GRB14, IFT46, MRPL49, THSD7B,
BRD2, FBLN5, HBE1, FABP3, SNRPD2, FSIP2, MINDY1, TMOD2, GALNT18, TBX5, COMP, TBX21, ZBED8L, CLDN11, AKT2, NPPC, PIRT, C16orf86, LIMS1, SNCA, PTK7, ANAPC16, DHX58, PIP4P2, SLC26A5,
AMIGO2, SEC31A, HDGFL2, KLF15, MPIG6B, MATR3, IL12A, UBTF, ABHD1, ZNF18, LIN54, ADCY2, ACSF2, ZNF341, KCNN2, GORASP1, FAM107B, SLC12A6, PHF14, AREL1, GTF3C5, OBSCN, SLC17A9, CCL8, ARFIP2,
FGFRL1, WWTR1, CCDC120, HUS1, WWP2, IER5L, RGS14, RCAN3, FAM227B, POLE, MYD88, CRYGC, ARPP19, DYNC2I1, MED22, RNPS1, TSC22D1, TMEM119, TMEM221, ISCU, GPR15, PIAS1, PSME3, HSPE1-MOB4, CYRIA,
TMEM169, SORBS2, ZNF530, TUBA8, CEP15, DLST, TNRC18, GCNT2, RTP2, ARHGEF26, CDK5RAP2, BGLAP, SLC17A1, ZNF112, PCED1B, MYO16, SEC31B, JAG2, HELZ2, ASGR1, RFK, ARHGAP24, TDRD12, SOX3, DUT,
VSIG8, RMP64, SH2D4B, ANKRD13C-DT, TMEM62, DHX38, BRCA1, LIN28B, UTS2, TSPYL4, NALCN, FBXO47, CFAP221, CMTM1, ITM2B, SLC22A4, STK3, CDC5L, RBM46, INTS12, ACKR2, FAM76B, AHNAK, DNAH9, WDR48,
QDPR, HPS4, EOMES, NR2C2AP, CASP6, SPIN4, ZHX3, TBX15, PNPLA4, FAM13C, MYL7, TSPAN32, MOB2, TCF24, ZNF75D, GAREM1, TMEM39B, PI3, SPIRE2, PARP3, CERS3, PCBP3, NBDY, MPC1L, TRPM7,
TCTN2, FHIP2B, UPF3A, DPEP2NB, PLPBP, WDPCP, NOA1, MYO19, ANTXR1, ARHGAP11B, CCDC125, PHB2, CD300LG, MS4A8, KNG1, RTN3, RASSF9, C3AR1, CENPE, RPL27, FDX2, MED6, AP4M1, ANGPTL6, SPAG1,
ACKR5, HK1, MAPK15, ST6GALNAC4, BATF2, SEPTIN8, SDR42E2, MOB1B, FBXO46, PRR7, CTAGE1, ZC3H13, GDNF, EREG, COQ4, COL8A1, MTR, FRAT2, ATP13A3, STK32C, SETDB1, CXorf58, MAST4, ARAF, IRAK2,
TAC1, GGCT, CCDC81, PPP2R2C, PACC1, PBDC1, DHTKD1, KRT10-AS1, PLAT, SMIM19, LRFN2, KLK1, RPS26, CAPN6, DNA2, ZDHHC16, KIN, RAB7A, ZNF528, ZFPM1, SERGEF, CELA3A, VAV3, TRMT112, ZNF572,
SYT12, TAS1R2, TOB2, RMND5A, SSR1, KRT85, ENPP5, TRIM40, HEXB, MUC13, PNN, IMPA2, EBI3, TIMM23B, RGS22, RPS17, SGPL1, PDGFRA, SIK2, SLAMF1, IFNAR2, MATK, PHF11, MET, GPT,
TUBGCP6, CMTM8, EPB41L4B, TMBIM1, AGPAT1, CAPNS1, RTN4, SLC16A11, MTREX, MCF2L, RYBP, SLC12A2, PANX1, NCK1, STAG2, TARS1, TP53TG5, ZFR2, MS4A7, PPP3R1, PADI1, DEFB121, ERN1, LAMC3, CCNP,
BLOC1S5-TXNDC5, SENP7, INTS10, SLC14A2, DNAJC1, AHI1, FBXL22, KIAA0753, SLCO2A1, ARF5, WFIKKN1, GLI4, AKAP6, EPB42, NR2E3, PACSIN1, LMNTD2, MAB21L4, SCGB3A2, GFI1B, P2RY1, GHRH, PPP2R2B, TRNT1, KRTAP9-8,
NDUFA9, GAPT, RAET1E, ATIC, LRFN5, NT5M, LRIG1, LCK, MYO9A, C19orf33, ZNF117, TRPC1, SYT2, FGFR4, ALOX12, FNBP4, CHRND, HNRNPA0, USP35, EIF4ENIF1, C9orf43, FAM174A, ZNF202, PIR, TMEM186,
TRAV26-2, PNMA8C, PLA2G1B, ATAT1, ATP5F1D, WNT9A, SLC25A36, PRDX6, ECHDC2, GALT, FBXO11, FSAF1, SACK1F, EPRS1, ZNF321P, ZNF654, BTK, ZNF487, FAM81A, CYB5R2, PAPLN, EXOC3L4, HNRNPA1, RAB5C, HELQ,
STAMBP, SSBP1, ANAPC2, CCER2, UBA52, HOXC10, NT5DC4, M1AP, MNT, ITSN1, S100A5, METAP1, CLIC1, RP9, PSMB7, MED17, CXCR4, IL23A, MRLN, TDP2, BRICD5, ASNS, COL16A1, ZMYM5, KRT80,
OAZ1, MKLN1, JAZF1, ZNF77, AKAP12, SAMD15, SMCR8, BICDL1, C22orf23, MAP1A, STOML1, PRELID1, MS4A2, FZR1, ANXA5, HTR2C, PRSS21, SMIM43, TTLL1, KLHDC8A, MLXIPL, JPT2, RPL35A, EFTUD2, FAABTP,
IGLV4-60, ACOT7, NMRAL1, GLE1, HINT3, LRRC59, SLC25A52, NDUFB4, NDUFAF7, PTCHD1, ARNT2, FAM8A1, ITPRIP, RABEP1, ECI2, GOLGA5, MSH5, RAB27A, RASGRP2, CANX, ZNF521, TAFA4, PDP2, PDK3, NEK8,
ARRDC3, POLD2, DDHD2, EGFR, CACFD1, FAM9A, COX10, TMEM192, TEAD4, LMTK2, KIAA2013, DIP2A, WSCD1, UBE2D3, TIPRL, BSND, SLCO6A1, SLC16A1, CAMKK1, TBKBP1, DCAF7, MDH1, IGLV3-1, NOL11, APH1B,
GRIPAP1, ANKRD46, HSPA12B, ZNF391, EIF2B5, ARF6, FAT4, PUM1, IL11, SPACA4, PLAAT4, CDR2L, NLRP3, ZNF782, HS3ST3A1, NEURL1B, EEF1D, ZNF286B, PLPPR5, CLUH, DDRGK1, ATF7, MARCHF6, FAHD1, PSMA6,
KIFC3, ETV6, SLC4A5, DPYSL5, ATP1A2, TMEM258, TPRG1, GALNT5, TMEM184C, PLCG1, NSUN3, COQ8B, MYOD1, SLX4IP, ZNF251, LPAR6, BPIFB4, MIEN1, SLC6A15, EIF4E2, RTBDN, CD81, CAD, PARP4, PPP2R5C,
ENTPD4, JMJD6, FAM181A, PDGFRL, ALDH16A1, MAN2B2, MRAS, MAGEC2, DLD, DDIT4L, SLC35F5, GALNT12, BAZ1B, SAT1, LHX4, NIPAL4, ERCC6, SOD3, HBEGF, TSPAN19, PCDHB14, LYZ, ADGRF5, PPTC7, MBOAT4,
KIRREL3, AK3, SNX8, LRP5L, SP6, MICAL2, PIK3C3, GRAMD1C, PNPLA7, MAMLD1, STAT1, CDAN1, MAPK6, CELF4, SIGLEC1, PLEKHA7, FZD4, MCFD2, CHST11, PRSS53, GAPDH, IPO8, BHMT, NNAT, FOXN3,
ZBP1, FOXI2, ABCB8, HPS6, ALKBH4, NEU4, PPFIA1, SLC26A8, IL21R, PXDNL, POLR3GL, EXOSC4, CENPN, BBS12, NSFL1C, LILRA2, PRCC, HNRNPL, PTRH1, SLC71A1, LMAN1L, TMEM244, FAM120A, MMP24OS, CA9,
RRAD, C1orf159, AVP, METAP2, CHERP, INHBE, PRRC1, RIN1, ZFAND2A, MCRS1, ZNF880, CRKL, RAPGEF6, SMURF2, MRPL20, ARL1, NPEPL1, CYP39A1, PAX9, TM9SF3, GINS2, CHMP5, EIF4EBP3, EFCAB5, C1orf105,
CRIPAK, CCR8, COMMD5, UBE2L3, IZUMO1, SPOPL, GPC2, PRP4K, ERMP1, PRKG1, CPA4, ZNF497, PROSER1, C1orf232, ESRRA, KNDC1, KDM5B, GPHRA, RCAN1, TOR4A, IRS2, MLF2, PTPN11, CFAP96, RNF20,
EPC2, INTS9, SNX6, MZT2A, KIF3B, TRBV14, CREBL2, ANTKMT, CNTFR, RAB6D, LIF, ANKRD13D, HERPUD1, TARBP1, HTR1D, GLIS2, ATRNL1, ISCA2, ANKUB1, TNNT1, ERFL, TRPS1, BAZ1A, NSUN5, FDX1,
MYL9, MRGPRG, LCE3D, EIF5B, PDE4B, DARS1, GP9, CCDC68, ELOVL6, IGFBP4, HECTD2, GFPT2, EXO5, PSMB9, GMIP, PSKH1, ATAD3A, KCNG4, ERAL1, MYO15A, SIRT1, DOC2A, OSBPL1A, POLD3, RBM4,
RPS23, OTUB2, STK4, TRPV2, MAGEA10, WBP11, NCOA7, LRCH2, F13B, PTP4A3, UNC93A, SLC27A5, ENKD1, PPM1G, CD3D, DCLRE1C, BARHL2, TIMM17B, TXK, ZMAT3, RXRB, MT1E, EME1, SLC44A2, LZIC,
MPHOSPH6, FAM216A, KDM3B, RBMS3, SMIM8, RECQL5, TBK1, PKIB, TMBIM4, CNOT2, SUMF1, GLB1L2, TMEM106A, SEMA3D, CHCHD10, UGGT1, PIWIL2, SPON1, F2, TXNDC17, MYOZ2, PPARGC1B, CAMK4, SV2C, LTF,
LRRC36, MIPOL1, ZNF215, VBP1, FBXO40, ABT1, ZNF875, DPH3, RBP7, PBX3, BLOC1S3, TKTL1, BAIAP2L2, PCYOX1L, ADGRA3, POLR2J3, RAB44, KCNG3, CALD1, KPRP, TRAV10, MICAL1, PDHX, SIGLEC10, HDAC7,
LCN9, RGL3, GIT1, TFF1, ZZZ3, LRRC74A, NPHS1, LONP1, TMOD1, LRRTM1, C1QB, HOXD9, SLC43A1, MYCBP, TOR2A, SERINC2, CR1, ZNF345, VIPR1, C2orf68, TSSK1B, CCK, EXOC8, MCAT, RNF6,
NCALD, NCS1, GRHL1, VANGL2, FXYD6, ZC4H2, SNX16, BUB1B, ZBTB24, ZFP36L2, KIF23, DNAAF10, SMCHD1, POTEF, GTF2I, SOCS1, ITM2A, H3C15, LINC02881, GPRIN3, TAF1C, METTL24, BCKDHA, CRHR1, DOHH,
RGS9, C3, ANKRD36C, SLC2A1, DIPK2B, PI4KA, MICB, DENND1A, CTIF, PARP16, ROCK2, ARID3C, VAX1, UACA, ADO, STARD7, GMDS, REEP3, UBAP1L, LSAMP, LARS1, NFKBIL1, PPP1R15A, PPFIA4, MRPL32,
EXOC3L2, CHMP4B, ATP6V0E1, DHX34, CEP126, HESX1, TPH2, VASH1, RABGGTA, TIMCC, SLC39A9, BRAT1, WNT5B, KIF11, RACK1, SYNPO2, CTRB1, PROSER2, REL, LANCL2, NOSIP, MAPK14, NET1, HIVEP2, CHI3L2,
TAF4, KRTAP4-8, ZNF155, HHIPL2, CYP2R1, ALAS1, ADCYAP1R1, HOXB6, MPDZ, DNAJC25-GNG10, ABCC1, NFATC2IP, TBC1D2B, CAPSL, MAN2C1, CGRRF1, APOF, NR3C2, PIAS2, FADS3, SEPTIN12, SIVA1, KCNB1, NRK, CCDC169,
ABCA6, YIPF4, CAPN10, CTF1, NAP1L6P, KANTR, SORCS1, MICOS10-NBL1, ANXA3, LGALS12, NUP205, DOC2B, ING4, GRIA1, JAM3, TMEM115, VEZF1, TEP1, CISH, DMRT1, STAT5A, RARG, RALGAPA2, KNL1, GP2,
CCDC110, ZNF841, ABI1, BEND5, PNMT, SLAMF8, ABLIM3, JRK, SNX12, FAM117B, APOL6, ALDH2, STC1, ENSA, CIT, PELI1, ZDHHC18, CD101, TEX19, PLXND1, CCNA1, NEUROG2, FOLH1, CACNA1C, HADH,
RRP1B, KCTD1, SYT17, SLC39A10, RBM42, ANKRD44, TNFRSF10D, PIDD1, TOM1, TGFB1I1, IGLV2-14, ETNK2, SFR1, H2BC15, CENPP, SNX4, PPAT, CMSS1, UTP25, IL17RA, KCNH3, PCDHGB5, DGCR2, KIF22, ZNF385D,
TWF2, EBP, PLEKHA1, SLFN14, NSDHL, TMEM198, SLC39A6, LRRC3, MBD5, MRAP2, PRR36, PSMD6, DPP4, ANAPC15, MARCHF7, PCYT1B, RSPH6A, PDLIM1, HTRA2, KLRF2, C1GALT1, CFAP184, DGKA, FPR1, XRCC4,
AGTPBP1, RBP4, AGAP2, GPRASP2, CNMD, CHRDL2, ERVW-1, CCDC163, ABCG8, GALNT7, LRRC37A3, BBS7, PPP1R14B, ZCRB1, RRP1, TRIM54, TUBB8, CNGA4, FAM193B, RAB29, ZNF283, GCK, NUDT4B, CHLSN, RNF126,
ENY2, LMNB2, HOXA6, ENTPD6, AP4S1, PLA2G4A, COPS5, BZW1, ANKRD60, BIN3, KCND2, ZNF596, CA4, PNMA8B, TRIM9, PCDHB16, TIMM9, APOD, TAF6, P3H1, DRC5, NRGN, MANEAL, POC5, MIXL1,
AMMECR1, TMCC1, FAM131A, LBP, COX7B, FASTKD3, ABAT, HDLBP, ZNF451, PABPC4L, HNMT, MAGEB1, SURF2, EFR3A, ZNF543, HSD17B4, PI15, TPCN2, CCL27, AKR1C2, BOP1, ELSPBP1, LAMA4, RNF212, NCBP1,
OPRD1, DLGAP1, CISD3, DDB1, PRKACA, HAVCR1, COMMD6, UCN, PIEZO1, BCL2L2, KLC4, FXYD3, SPATC1, PDXK, UBE3D, DLL4, ZNF174, EVI5, TBL1Y, RAD51AP2, SCNN1D, PF4, ZIC4, TTC38, TTC28,
ACBD7, KRTAP10-6, TESC, CYP4F8, NEURL4, ENOSF1, SMG6, MAMDC4, CCDC181, MEPCE, BORCS7-ASMT, HBZ, KLHL10, ZNF12, RMDN2, ZNF440, KLF8, CCNG2, UBQLN2, GLYAT, ZNF84, USP21, KIAA0586, GNPDA1, SERPINA3,
PLA2G2E, M6PR, SHOX, SLC15A3, ATP9B, CTSB, PTPRT, HEMK2, TNK1, GABPB2, CDK5, FGF2, PCSK1N, WFDC10B, CCL4L1, TGFA, SLC66A2, EFCAB8, DNAH17, GALK1, WDSUB1, IGLV3-9, SMIM15, FASLG, RASSF4,
CHRDL1, UGT8, CCNK, PARP12, SRSF4, TRNP1, PCSK1, ARPP21, TOP3B, USP15, C5orf63, TMPPE, DNAJA3, KLHL14, GCGR, IGSF21, DTNB, INPP5D, ENTHD1, EIF3B, ZNF419, EVI2B, TENT5A, ITPRIPL1, CDKN3,
VRK2, TIRAP, SYNRG, FTSJ1, DDX52, DPY19L4, POLM, PRLHR, FOXL1, CD84, RYR2, GABBR1, PURA, METRN, NUDC, POLE2, CBX4, ACYP1, ENO3, SPATA16, FAM20B, UROS, RNF31, MCOLN2, SNX22,
SYNGR4, ZNF879, MC4R, AP1S2, PDF, TRIM4, DESI1, TFAP4, CYP27A1, GDPD3, GPX2, IGFBP3, B3GNT5, STXBP5L, SAPCD2, ADIPOR2, HOXB4, HP1BP3, SELENOM, CLPP, VPS26B, RAB11FIP1, CD74, DHCR24, PHF24,
CABYR, DLX4, FUT9, METTL8, CDK2, PAK1IP1, LAMC1, FRAT1, NOP56, MBD6, PREPL, GUCA2B, ROBO4, UHMK1, MTARC1, SMARCB1, TMEM165, AKAP13, PIGL, TMCO4, RASA2, IFT140, TRAV5, ZRSR2, ARHGAP31,
LRRC71, YWHAB, NSMCE1, FBLN1, RGS4, LCE1E, DDX56, DHX15, ANO5, PIP5K1B, VRK3, CCDC141, NEXN, TRBJ2-3, SERHL2, GATC, KIAA0040, CIPC, WRAP73, ZNF518B, HSPB3, SCUBE2, NUBP1, DDX25, ZNF212,
ACMSD, RGMA, ADCK1, SLC7A8, SLC51B, NAA60, ATP10B, NICN1, CCDC150, CD7, ANKRD13A, CFAP300, AMER3, TMEM43, TMEM201, PLCB1, PDIA4, KCNJ3, TXLNG, TRBV28, ARL2-SNX15, TWNK, SLC66A1, CDK20, YWHAQ,
CNPY2, GUCY2C, SQLE, PUS10, AKR1C1, SH2D5, TEN1, CATSPERG, TNIK, CENPO, DMAC2, GNL1, DNASE2B, NKAIN4, PAXX, ESCO1, ERICH6B, ZBTB4, ELP5, PHIP, TMC5, PMM2, PRMT3, DCXR, AOPEP,
HNRNPF, IMMT, ZNF699, AKIP1, KBTBD2, SDF4, PLXNA3, SHCBP1, TRAJ57, APOO, VTN, PFDN5, BLACE, LINC03042, GLS2, DENND2C, ADGRL4, HIBCH, CFAP298, RIIAD1, IRAK3, EPSTI1, DNAI1, SLC12A3, HCFC1,
ZNF474, FUCA1, CAND1, ECM2, WDR45B, ZDHHC19, CDCP1, TIMM10, MKRN2OS, FOXD1, LAS1L, INIP, NHLH1, FER1L5, DNAJC22, IFT88, SYF2, EEF1E1, EN1, ST8SIA2, PIAS4, SCRT1, CDK7, FAS, TNFRSF10C,
NCSTN, TM7SF3, DIAPH2, WDR47, PDCD2, ZFHX4, RNASE7, ASAP3, PPFIBP2, PLA2G12B, IFI27L1, SMDT1, KCNH7, INPP4A, ANKAR, TRAPPC5, ING3, GPC3, CSPG4, RP1L1, NDFIP1, MTHFSD, DACT3, MED18, PI4KB,
CCT6B, CRPPA, CD28, PROC, NCOA2, P2RX6, KCTD11, CLCN7, RBIS, FCHSD2, SIT1, GTPBP8, RBMS2, RPF2, KHNYN, RTEL1, NABP2, CLEC14A, FBXO3, USP18, PTPRH, CYBC1, NR1I3, TST, SEPHS1,
EIF1AY, DBNL, EXT1, HLA-A, CTH, GPSM1, OSGIN1, MTHFR, KLHL23, SPC25, TMEM202, CASK, ACO2, CENPH, B2M, ACSBG2, FHL2, SYNE1, SLC1A7, SOX8, ZNF493, LMCD1, ASPRV1, ZNF534, DNAAF3,
CDC25B, DNAH1, MTRFR, PSMB4, XRCC3, USF1, SLC4A4, MATN1, TSPAN2, INA, LDLRAD2, DLX6, SLC38A6, WDR19, EFHC1, SMAP2, CFDP1, RHOQ, SLC38A12, GP5, MLST8, ERH, NUMA1, TRBJ2-6, JUP,
LCA5, CNIH3, CD79A, DOCK11, RLN1, CHML, CTTNBP2NL, SOX12, PPM1E, RXRG, SPINK5, ATRN, MANSC1, FMNL1, CTSD, ARMC3, MRPS10, PGLYRP2, TMEM278, H2BC9, BORA, IGLV3-21, GATA1, IL2, PPM1N,
HAX1, PTPRO, TTC31, KYNU, PPP1R9A, CDIPT, NOL6, SLC48A1, FOXO3, PREX1, DNAJB9, FREM3, RASSF6, CDCA8, TIMMDC1, ENDOD1, SH3TC1, SLC9A1, CCR4, RBM15, LYSET, SPEM3, KDELR2, ATXN3, ST6GALNAC5,
EVPLL, CTTNBP2, NLRC5, GALP, TSLIG1, DUOX2, SNRNP40, PFDN1, CROCC2, LIX1L, COL3A1, MARK1, EGR2, CD52, SERAC1, CCNF, SEC22B, NLRC4, NAV3, G3BP2, CLP1, CENPU, CCDC73, NEDD4L, TMEM132E,
ADAMTS2, CXCL10, ITPR1, NEIL1, IGLV7-43, EMSY, PCDHA10, SPATA31E1, TMEM126A, ADAMTS1, ACTB, TYW1, MYCBP2, PGM5, B4GALNT4, YPEL5, RALGAPB, LRATD2, MAP3K7, SPN, DEK, B4GALT4, ARRDC4, FBXL2, SYK,
TNFSF13B, REXO2, MAK16, PCDHGA3, CHRM4, SLC9A8, HILPDA, RASSF1, CCKBR, TMEM218, PREB, SLC22A23, GJA4, CD48, TOPORS, OXGR1, RNASEL, KCNJ6, KDM8, NRXN2, ZER1, TDRD3, DDX24, ADAM19, B4GAT1,
LMO2, HAUS1, AP1M1, APOC1, TTC33, SLC2A5, DLX3, MMADHC, TMEM163, THOC6, HSPD1, SNRK, SLC17A8, DHODH, SENP8, HP, TCP1, METTL17, DCPH1, ICAM4, PON1, ADH5, PPM1F, KIAA0825, SEH1L,
DIPK1B, TMEM128, CAMKK2, TUBAL3, GPHN, SRP72, PKD2L2, SSX5, JSRP1, APLNR, ACSL6, CACNG8, WNT2B, SPTB, CT45A10, C2orf81, DRAXIN, SLC22A3, GRM5, FSTL1, EVA1A, COG3, GFM1, PSMB3, ZNF20,
CCDC144A, ARHGEF37, ADCY5, THUMPD1, MED16, SNAI1, TRAK2, RASL11A, KPTN, ARHGDIA, CTTN, THRAP3, OR7C2, OTOP3, ACOT1, MICALL2, OTUD3, ASGR2, NBPF14, HSPE1, PINLYP, TJP2, PDCD10, RAD50, ZNF366,
ALPI, HMGXB3, SCIN, OAZ3, IKBKE, CHIA, NXPH2, BARD1, CRMP1, PCDHGA5, HACL1, SLC22A15, AKR1B10, SART1, SULF1, IFNL3, CEP112, LOC102724594, GSTK1, HSBP1, GABRA3, ZBTB12, TXNDC15, KCNF1, PPY,
SDHAF2, SIAE, MFAP4, ALDH1L1, DYRK1B, VPS54, NKX3-1, CELF5, CFAP161, GREB1L, LYPD6B, ECE2, PDK1, PTPN13, PLA2G4C, CCDC190, RPS6KA5, RTL10, KCNH4, FCN2, ZBTB20, KCNA1, CEP72, SIDT2, HYCC2,
CFAP410, FGB, USP22, SOX7, MRTO4, KIF17, NDUFA5, LPXN, MYBPC1, DRG1, CFAP418, TUBG2, LRP2, NR2F1, ATP2B2, NAMPT, TMEM220, SBNO1, IGSF10, PFKFB1, DCP1A, LRRFIP2, VCF2, KTN1, LYRM9,
IGLC1, CHODL, NMRK1, HOMER3, VEPH1, PREX2, MMD, EEF1E1-BLOC1S5, ALG10, CCL14, TLR7, RANBP2, MT-CO3, LPAR2, RPS29, C8orf48, PLGLB1, SLC46A2, NDUFB3, TH, VWA5B2, TRAJ28, FAM149B1, MAG, SEC24A,
EPG5, ELOVL7, BAX, HSPA13, TMED7, ATF6, CHTOP, BAG3, UNC5D, TRBV7-9, B9D2, POGLUT2, HAL, RHBDL1, NDUFAF5, LIPT2, SPOP, CLCN5, TMUB2, NRIP3, DRG2, DUSP23, TRAF2, MLEC, DUSP16,
WDR75, GBGT1, ARRDC1, AFG2B, C20orf141, ADSS2, DIO2, PLEKHJ1, BAHD1, CA14, TRBJ1-2, HCLS1, WDR93, RALY, SLC9B2, ALDH1A2, POMC, RGS12, LRRTM3, RSPH3, PRKCSH, PPFIA3, SULT1C2, EIF4A3, MPZL2,
TAB2, ACTRT2, NUBP2, MBD1, PPP1R1B, SCML4, ANKRD2, BRAF, MAML2, LGALS3, MCCC2, TRAK1, EAF1, TMEM154, GABRQ, RAD54L, PRC1, SRD5A1, ERICH6, PRDM2, CYP24A1, TRAM1L1, CIMAP2, MYO1D, ECE1,
OR4F15, CALM3, ANAPC4, DDX39B, FCRL3, TSPAN5, FEN1, OCM, THPO, TPI1, LHCGR, PAPSS2, PWWP3A, TFB1M, SQSTM1, AEBP1, ACTN3, EIF2B4, TSPO, ANKRD42, SPATC1L, GRSF1, PARD3, GPALPP1, AMER1,
USP45, ALYREF, PPP2R3C, CD44, THSD4, YBX2, ZNF236, ADAMTS14, MIPEP, PHF6, VPS39, EMX2, SLC5A9, ALX3, NOTCH2NLA, PLA2G4B, IPO9, ESF1, BUB3, STEAP4, IQCK, PDIA3, TRAV3, UFM1, NBAS,
KLF17, ZNF728, GNAI3, HSD17B2, NT5C, C4orf46, DUSP6, IMP4, LRRC37B, GAS1, NEMF, LUC7L, TOP1, HMGCS1, NALF2, IVL, TRIM58, DPYSL3, FAM161A, ABCA5, RRAGB, ZNF35, KL, UQCR10, PALM3,
ATPSCKMT, FBXO31, TUBE1, KIAA0232, NAE1, ACP1, DDIAS, ZNF74, SGSM2, TMEM204, TMEM271, KLHL21, IMMP2L, PKP4, UNC5C, DGKG, APPBP2, EP400P1, ATXN1L, UQCC3, LRRC28, COA5, ETAA1, SHMT2, EVPL,
DNMT3L, GLP1R, PDZD9, GBA1, PKP3, FZD3, EVA1C, EGLN2, SNX32, TRIB3, OR13J1, SLC25A27, ATG101, SHANK1, FBXL15, COCH, CRIPTO, VMP1, EHD4, SERPINC1, ZNF254, GPATCH2L, SGCZ, BRSK1, IGFBP6,
SFTA3, CORO1B, PTAR1, MTMR2, HACL2, CSH2, NFIC, PLAU, ADGB, SLC35B2, ATL1, HLCS, MOV10, PPP1R13B, EBF1, SEC61G, DDX10, SLC45A4, SPCS2, MEIS2, PSPH, CEP89, TRIM23, SOWAHC, RAD51,
FANCA, MLKL, MPV17, FOXF2, CAB39L, THAP2, MIDN, RAP1GAP, KCNK4, GLCCI1, ZFP69, AMHR2, PNRC2, RGS20, TM4SF5, IGKC, CCR10, GAS6, TEX9, HTR3E, ARHGAP44, SLC3A2, THBS3, ADAMTS9, CLHC1,
HTR1B, MARS2, XPR1, BOD1L1, AMT, CIB2, SPPL2A, TMEM161A, KHDRBS3, TMEM14C, SPAAR, SPAG9, CEP68, CECR2, IDH3A, BMP6, GTF2H3, MRPS2, TPPP, TOGARAM1, LMO1, PPP1R42, LINS1, KLRK1, MEX3B,
NISCH, RALYL, C17orf107, CNTNAP2, ID2, GNPDA2, CEP85L, TRMT5, SYNPR, CCDC107, AXL, ZC3H12D, RABL6, RAB33A, ACRBP, KHDRBS1, ADGRE2, CCDC142, TBPL2, PKD1, ENOPH1, EPHB3, CLTA, TMEM86B, SULT1A2,
RNF43, ATP8B4, MYCN, CCP110, ACTG2, ARID1B, CRISPLD1, UTP15, NPY2R, SLC16A14, PISD, RAB3GAP2, THG1L, C11orf21, ZSWIM7, CPS1, TBC1D13, STAB1, ZNF277, LPIN2, PHYHD1, ATP8A1, KCNJ9, SORCS2, GPR12,
TRBV12-4, DYNC2I2, FKBP10, TMEM209, ZNF324, ALPG, ZNF197, SRC, MIF4GD, DDAH1, TFG, PHTF2, CHP2, ZNF256, PRTFDC1, SNX27, FBXO2, BCL2A1, STAM, IGLV8-61, MRPL27, FHIP1B, PROSER3, RAB3IP, BMI1
